# arch dawn

Organism: Homo sapiens
Source: Enrichr library Enrichr Users Contributed Lists 2020
Set type: gene lists contributed by users
Resource: https://maayanlab.cloud/Enrichr

Genes (285):
AACS, ABCB5, ABHD17B, ACVRL1, AFF2, AFMID, AGBL2, AGPS, AHCYL2, AIFM2, AIP, ALDH1B1, ALG1, ALG1L2, ALG9, ALMS1, ANAPC1, ANKS1B, AP3B2, AP3D1, ARF4, ARG2, ARHGEF28, ARID4A, ARMCX4,
ASPH, ATG12, ATL2, ATM, ATP11A, ATP6V1E1, ATPAF2, ATXN3, B3GALNT2, B4GALT4, BBS5, BCL6B, BRD3, BRIP1, C3, CABIN1, CADPS, CAPRIN1, CAPS2, CARD11, CCDC92, CD2AP, CD302, CD3G, CD46,
CDH1, CENPP, CEP128, CEP350, CEP85L, CFAP53, CFI, CHURC1-FNTB, CKLF, CLASP2, CLDN16, CLTC, CNIH4, CNTNAP5, COA3, COG5, COL4A2, COL9A1, COMMD7, COPA, COPS4, COTL1, CPNE4, CR1, CR1L,
CRLF3, CRYZL1, CSRNP1, CTSF, CTSH, CUL9, CWC27, DAB1, DCP1B, DDX39A, DENND1A, DGKA, DIS3, DIS3L2, DNAH5, DNHD1, DNM1L, DOCK8, DPM1, DSTYK, DUSP22, EIF4G1, ENTPD4, EPHA7, ERC1,
ETFA, EXO5, EXOSC2, EXT2, FAHD1, FAM120B, FASTKD1, FBRSL1, FCGRT, FLCN, FLT1, FMNL2, FNDC3B, FNTB, FRG1, GAK, GALNTL6, GLIS3, GLT8D1, GNAI2, GPC1, GPRIN2, GSTO1, GTF3C5, HACE1,
HADH, HECW2, HMGN1, HNF1A, HOMEZ, HOXB1, HSP90B1, HSP90B2P, HSPA8, IMMP2L, INPP5E, ISG20L2, ITIH2, KATNAL1, KIF5C, KRABD3, KRT18, KTI12, LAMTOR1, LCORL, LEMD2, LGI4, LIPA, LIPC, LIPT1,
LRIG1, LTBP3, LUC7L, LYSMD1, LZTS3, MAP3K15, MAPK14, MAX, MED15, MLST8, MROH7, MSS51, MUC4, MYH3, NAAA, NAGA, NANOS1, NAPEPLD, NBR1, NDUFA10, NDUFS7, NME1-NME2, NME2, NME2P1, NOD2,
NOP9, NR1H2, NUGGC, ODF2, OGN, OSGIN1, P2RX4, PCDH7, PCSK4, PDGFB, PDGFRB, PDZD2, PDZD7, PIK3C2B, PIK3CD, PIN4, PITPNB, PITPNM1, PITPNM2, PITRM1, PPM1G, PPP2R5A, PRDM5, PRKG1, PRPF40B,
PSME4, PXK, PYCR2, R3HDM1, RAB1A, RAB40A, RAB40AL, RAB40B, RAB6A, RAB6C, RAB6D, RAB8B, RAD17, RALGAPA2, RAVER2, RBMS1, RC3H1, RGS11, RNF212, RPA3, RPLP2, RPUSD2, RRP36, RYR3, SAG,
SCNN1A, SCYL3, SEC23A, SEPHS1, SERPINE1, SFMBT1, SLC12A4, SLC25A16, SLC25A23, SLC9A3, SLK, SMC4, SMPD1, SNX6, SOX5, SOX9, SPIRE2, SRA1, STX6, SYDE1, SYNGR1, SYNM, TBC1D12, TBCE, TBK1,
TCP1, TCTN2, TICAM1, TMEM254, TOM1L2, TRMT10B, TSNAX, TTC21B, TTYH1, TXNDC12, USP30, USP9Y, VAPB, VAV2, VCF1, VDR, VMA22, VPS13A, VPS9D1, WDR3, WDR72, WRAP73, WWTR1, YTHDC2, ZDHHC16,
ZKSCAN2, ZNF124, ZNF136, ZNF263, ZNF341, ZNF35, ZNF454, ZNF670, ZSWIM6, ZZZ3
